Organism: Homo sapiens
Source: Enrichr library PFOCR Pathways 2023
Set type: genes read from a pathway figure of a published paper
Resource: https://pfocr.wikipathways.org/

Genes (9):
XRCC1 ATR UNG RAD50 XRCC4 WRN PARP1 ATM MSH2

Set: PMC2660918 F2
Study: PMC2660918
